Organism: Homo sapiens
Source: ChEA3 tissue library, pancreas
Content: genes co-expressed with the factor in samples of this tissue

Co-expressed genes (300):
RPP25L, CLPP, RPP21, LSM2, POLR2I, MRPS24, PAFAH1B3, C19orf53, POP7, NDUFS6, RPS15, MRPL2, AC004453.8, COMMD5, EXOSC4, DNPH1, HIGD2A, AP2S1, MEA1, ATOX1, TIMM13, RPL18A, DGCR6L, CCDC167, MRPL34,
CHCHD6, PSENEN, MRPL54, MTLN, POLR1H, NHP2, FDX2, DDT, POLR2J, APRT, COX6B1, TMEM147, IGFLR1, SSNA1, THAP8, MRPL21, PTRHD1, NDUFB7, TMEM191A, ATP6V1F, BAD, RANGRF, POLR2F, MRPL53, MRPL28,
LSM7, COX5B, DCXR, CHCHD5, POLR2E, CHCHD2, LAMTOR4, TEN1, MICOS13, RPL36, MRPS18A, CDK5, NDUFB11, NDUFS3, ZNF576, CUTA, POLR2L, C11orf98, MRPL43, LSM4, EIF4EBP1, MRPL11, TFPT, NDUFS8, ANAPC11,
LAGE3, LENG1, TMEM18, NDUFA11, GADD45GIP1, NDUFAF3, ATPAF2, CCDC124, MRPL14, NR2C2AP, PSMD8, UQCC2, BOLA3, MRPL12, TIMM17B, COPS9, NAA10, CSNK2B, COA4, CD320, TBCB, UXT, NDUFA2, AKIP1, TMEM14C,
ELOF1, COX8A, SWSAP1, JOSD2, FAM174C, ARMCX7P, ZNRD2, IMP4, MRPL52, NTHL1, AC007969.5, RPL35, NDUFAF2, FIBP, TIMM10, NOL12, NDUFB9, FLYWCH2, PRELID1, FAHD2B, HSD17B10, DCTN3, FAU, MRPL27, NAA38,
ELP6, ABT1, AURKAIP1, SWI5, PSMA7, MRPL17, PSMG2, ACOT8, ITPA, RP11-12M9.3, GPX4, ANKRD39, NOSIP, SPACA9, TOMM22, NDUFB6, MGMT, RPS9, MED10, VAMP5, SRA1, TOMM6, RPL18, TMEM14B, EXOSC7,
SIVA1, UQCR11, GTF3C6, RNF181, USE1, CMC1, NTMT1, SNU13, C19orf73, NDUFA7, DGUOK, RPS19BP1, NDUFA8, UQCC5, MED30, ZDHHC12, RPS5, RPA3, UQCR10, TBCA, EXOSC3, SF3B5, TRAPPC6A, BABAM1, FMC1,
TRAPPC2L, COMMD1, ELOB, NELFE, TMEM11, DNAJC19, MRPL18, MIEN1, PSMG3, RPL12P38, TIMM8B, PFDN4, TSEN34, BACC1, ARL2, PEX39, BUD31, CUEDC2, DMAC1, NDUFB10, STRA13, SLX9, NDUFC1, MRPL4, GPANK1,
SNRNP25, DYNLT2B, RP11-100N21.1, RP11-134K1.2, ATP5F1D, NUDT1, RNASEH2C, TSTD3P, PDCD5, RPL29, RPSAP75, FKBPL, SMIM29, MRPS15, SEC61B, CKLF, RPL23A, ATP5PF, TXN2, MRPS11, ALKBH7, RP11-195F19.5, MRPS7, BANF1, NXT1,
ZNF593, B9D1, RPS14, BLVRB, DYNLL1, SURF2, EMC6, THAP7, DTYMK, AIP, SNRPC, RPL18AP16, MRPS18C, NDUFB4, TRMT112, EMC9, MRPL23, SMIM26, PFDN2, UQCC3, MRPL38, DBI, POP4, NDUFS7, HDDC2,
MRPL22, ATP5MC1, SLC25A11, HINT2, DPY30, CISD3, MCAT, CHCHD1, MRPS18B, ISOC2, AK1, COX6C, KGD4, RNF113A, COPS6, MYG1, RPL38, MTFP1, TRAPPC2B, SNRPF, HINT1, RBX1, CCDC51, DBNDD2, MRPL40,
STOML2, RPL26L1, TMEM42, MZT2B, SELENOH, WDR83OS, DYNLRB1, RITA1, ECSIT, LSM10, NDUFAB1, DNAJC30, RPUSD3, TMA7, LSM5, PTRH1, NOP10, VMA22, RPL10AP2, RP11-49K24.6, UQCRQ, COA3, DCPS, MZT2A, SFT2D1

Transcription factor: ETV2 (ETS variant transcription factor 2)
